# Lung Neoplasms

Organism: Homo sapiens
Source: miEAA, miRWalk Diseases mature

microRNAs (42):
hsa-let-7a-5p, hsa-let-7b-3p, hsa-let-7b-5p, hsa-let-7e-3p, hsa-let-7e-5p, hsa-let-7f-5p, hsa-let-7g-5p, hsa-miR-1-3p, hsa-miR-107, hsa-miR-126-3p, hsa-miR-128-2-5p, hsa-miR-133b, hsa-miR-134-5p, hsa-miR-137-3p, hsa-miR-145-5p, hsa-miR-15a-5p, hsa-miR-16-5p, hsa-miR-183-5p, hsa-miR-185-5p, hsa-miR-188-5p, hsa-miR-197-3p, hsa-miR-19a-3p, hsa-miR-200b-3p, hsa-miR-200c-3p, hsa-miR-20a-5p,
hsa-miR-21-5p, hsa-miR-22-3p, hsa-miR-221-3p, hsa-miR-222-3p, hsa-miR-29a-3p, hsa-miR-29b-3p, hsa-miR-29c-3p, hsa-miR-30c-5p, hsa-miR-30e-5p, hsa-miR-31-3p, hsa-miR-31-5p, hsa-miR-429, hsa-miR-449c-5p, hsa-miR-451a, hsa-miR-622, hsa-miR-93-5p, hsa-miR-98-5p
